facial nucleus development
Sus scrofa, Gene Ontology annotations

The process whose specific outcome is the progression of the facial nucleus over time, from its formation to the mature structure.

Identifier: GO:0021754
Parent terms: is a neural nucleus development; part of pons development
Aspect: biological process
Evidence codes: IEA electronic annotation

Genes annotated directly (1):
- ATF2 (activating transcription factor 2): involved in, IEA
